microRNA set: intermediate filament cytoskeleton organization (GO:0045104)
Species: Mus musculus
Database: miEAA, GO Annotations indirect mature

microRNAs (25):
mmu-miR-297a-5p mmu-miR-324-3p mmu-miR-34b-5p mmu-miR-15a-5p mmu-miR-340-5p mmu-miR-669n mmu-miR-155-5p mmu-miR-758-3p mmu-miR-541-5p mmu-miR-136-5p mmu-miR-223-3p mmu-miR-218-5p mmu-miR-590-3p mmu-miR-24-3p mmu-miR-31-5p mmu-miR-149-5p mmu-miR-26a-5p mmu-miR-1931 mmu-miR-450b-5p mmu-miR-425-5p mmu-miR-7b-5p mmu-miR-5104 mmu-miR-129-5p mmu-miR-17-5p mmu-miR-181a-5p
